# fatty acid catabolic process (GO:0009062)

Organism: Drosophila melanogaster
Source: FlyEnrichr library GO Biological Process GeneRIF Predicted zscore
Set type: genes predicted for the term from their co-expression with genes already linked to it

Genes (47):
bdl, boss, CG17919, cpo, Dll, DopEcR, EndoA, Fife, Ggamma1, Gr33a, Gr64a, Gr64e, Gr64f, H15, iav, ICA69, Idgf4, Ir25a, Ir76b, Ir84a, Ir93a, Loxl2, Mmp1, na, Ncc69,
Nep1, Nep2, Obp69a, Or42b, Or47b, Or65a, Or67d, Or83c, Or92a, Orco, OSCP1, qvr, SelG, SerT, Snmp1, Sp1, ss, Tace, tau, tutl, unc79, unc80
